# KLK7

Organism: Homo sapiens
Source: Enrichr library BioPlex 2017
Set type: proteins that physically interact with the named protein or belong to its complex
Resource: http://bioplex.hms.harvard.edu/

Genes (14):
CA8 CDK15 FCF1 FTH1 GMCL1 KIR3DS1 PI4KA PLCZ1 TBC1D22B TOX4 UBAC2 VAV1 VNN2 ZIC1
